# PAX9 (paired box 9)

Organism: Homo sapiens
Source: ChEA3 tissue library, innate immunity
Content: genes co-expressed with the factor in samples of this tissue

Co-expressed genes (300):
LHX8, CCKAR, TWIST2, DPT, PCSK9, PSG1, HSPB6, ASPN, ISLR, CPXM2, CYP39A1, PCOLCE, PAMR1, XG, LCE2A, CCL11, SVEP1, FMOD, FBN2, F10, PODN, PDGFRA, PRRX1, DCN, ABI3BP,
COL6A6, FOXF2, HSPB2, PSG9, FGF5, OMD, HAND2, FST, NLRP10, PTGFR, MFAP4, PDGFRB, PSG10P, OR10A6, FBLN1, CD248, MXRA8, DDR2, COL16A1, PSG5, LURAP1L, PCDHGA12, CYS1, ADAM33, SOD3,
ITGA8, THY1, PRELP, GALNT5, LRRN4CL, CAVIN1, IL13RA2, FAP, PERP, SSTR1, C1R, SH2D5, GAS1, EHD2, TGFBR3, ANGPTL2, SLIT3, COL15A1, HSPB2-C11orf52, GPC3, SGCD, RECK, VASN, GLT8D2, F2R,
SERPINE2, GREM1, NTN4, JCAD, SUGCT, CLMP, THSD4, ITGBL1, MMP2, GSTM5, KDELR3, EFEMP2, SH3D19, PCDHGA4, GLIS1, PRRX2, PSG8, MME, PAGE5, PSG7, FBN1, HSPG2, LAYN, HRCT1, SLC1A1,
BGN, CST1, CREB3L1, GALNT16, RP11-114M1.3, MEOX2, BMPER, AOX1, PARVA, CMKLR2, CLGN, ACKR4, CXCL12, LOXL1, KRTAP1-5, SRPX, COL10A1, OR7E12P, PCDHGA2, RAB3B, F2RL2, SLC66A1LP, PRKG1, FAM114A1, RASGRF2,
GNG11, TBX2, CAV1, FGF7, CCDC80, LAMA4, COL6A1, CAMK2N1, DLC1, MKX, FAM86GP, CPZ, SCARA3, PLA2G3, FAM162B, ADAMTS5, BX842568.1, SH2D4A, EVA1A, TRAM2, INSRR, MXRA5, BARX1, SCARF2, ATP8B1,
FNDC1, MGARP, OLFML2A, HOXA2, MYLK, GPX8, LPAR1, SNED1, STEAP2, CYBRD1, COL6A3, CTHRC1, COX7A1, DSEL, C1S, RP5-878I13.2, C1QTNF5, GPR176, KANK2, SLC38A4, RSPO1, SYDE1, RAB27B, CNTN3, ADRA1B,
LAMB1, PGF, ZCCHC24, CEACAMP7, FOXL1, PDE5A, COL12A1, PGRMC1, RASL12, PTGIS, CCBE1, CCN1, CCN4, OR10Y1P, FAM180A, MRGPRF, PCDHGA11, AC004231.7, P3H3, MAMSTR, AJUBA, GLIS2, FOXC1, PXDN, ARHGAP23,
GNG12, ARSJ, FOXD1, SFRP1, ADH1B, TMEM98, SYNC, PCDHGB5, TGFB1I1, LMO7, LTBP2, AC009237.17, AC009238.7, SLC2A12, MFAP2, KCNU1, COPZ2, RHOD, LOXL4, MFGE8, LGR5, RRAS2, NIPAL3, LRP11, IGFBP4,
PPL, PTGER1, AC011295.1, TNFRSF11B, ADAMTS12, TNS2, SLC16A2, SHISAL1, FRMD6, MYO1D, NPR2, TEAD3, OMG, FYCO1, SLC7A14, SEMA5A, PKD2, LTBP1, PSG11, MAB21L1, IGF2, LPIN1, CLDN11, SDC1, ADRA1D,
EGFR, PDGFD, MTATP6P16, PTH1R, SYT7, LAMC1, AXL, EHBP1, GDF5, RPS26P30, APCDD1, CDC42EP5, SP5, BNC1, PTPN14, LRRC15, CCND1, PGRMC2, RDH10, STXBP6, CABCOCO1, FBLN5, IL6ST, OR7E154P, MSRB3,
BMP4, PRSS23, FHL2, AEBP1, OSMR, IL34, VEGFC, FASN, SLC16A11, B3GNT9, CNTNAP1, SNTB2, CFL2, FADS2, ALDH1L2, PRUNE2, ADGRA2, TPBG, AC013461.1, DSTN, SPMIP9, CCDC178, OR10A3, LTBP4, PSG3
